Organism: Homo sapiens
Source: Enrichr library DSigDB
Set type: genes related to a drug: targets, kinase assay hits, perturbation signatures and literature links
Resource: http://tanlab.ucdenver.edu/DSigDB/DSigDBv1.0/

Genes (15):
TLR2 TGFB1 CYP3A4 TDP1 NCOA1 TNFRSF1B TSHB CD14 NR3C1 ESR1 AR MED1 VDR ALB RXRA

Gene list: alfacalcidol CTD 00000387
